Organism: Mus musculus
Source: miEAA, GO Annotations indirect mature

microRNAs (72):
- mmu-let-7b-5p
- mmu-miR-101a-3p
- mmu-miR-101b-3p
- mmu-miR-10a-5p
- mmu-miR-10b-5p
- mmu-miR-1192
- mmu-miR-1195
- mmu-miR-1199-5p
- mmu-miR-129-1-3p
- mmu-miR-129-2-3p
- mmu-miR-129-5p
- mmu-miR-1298-5p
- mmu-miR-142a-5p
- mmu-miR-144-3p
- mmu-miR-15a-5p
- mmu-miR-17-5p
- mmu-miR-181a-5p
- mmu-miR-1946a
- mmu-miR-1946b
- mmu-miR-1962
- mmu-miR-204-5p
- mmu-miR-205-5p
- mmu-miR-211-5p
- mmu-miR-223-3p
- mmu-miR-297b-3p
- mmu-miR-298-5p
- mmu-miR-3057-3p
- mmu-miR-3059-5p
- mmu-miR-3089-5p
- mmu-miR-3105-3p
- mmu-miR-3110-5p
- mmu-miR-328-3p
- mmu-miR-335-3p
- mmu-miR-339-5p
- mmu-miR-340-5p
- mmu-miR-344g-3p
- mmu-miR-3470a
- mmu-miR-34a-5p
- mmu-miR-34b-5p
- mmu-miR-34c-5p
- mmu-miR-363-5p
- mmu-miR-377-3p
- mmu-miR-449a-5p
- mmu-miR-449b
- mmu-miR-449c-5p
- mmu-miR-466a-3p
- mmu-miR-466d-3p
- mmu-miR-466e-3p
- mmu-miR-466n-3p
- mmu-miR-467g
- mmu-miR-485-5p
- mmu-miR-495-3p
- mmu-miR-5110
- mmu-miR-5125
- mmu-miR-5135
- mmu-miR-541-5p
- mmu-miR-546
- mmu-miR-664-3p
- mmu-miR-665-3p
- mmu-miR-669f-3p
- mmu-miR-669m-3p
- mmu-miR-677-5p
- mmu-miR-706
- mmu-miR-709
- mmu-miR-743a-3p
- mmu-miR-743b-3p
- mmu-miR-760-3p
- mmu-miR-7a-5p
- mmu-miR-7b-5p
- mmu-miR-876-5p
- mmu-miR-879-5p
- mmu-miR-9-5p

microRNA set: microtubule organizing center (GO:0005815)
